Organism: Homo sapiens
Source: Harmonizome dataset DISEASES Text-mining Gene-Disease Association Evidence Scores 2025
Set type: disease
Association: gene-disease associations from automated text-mining of biomedical literature
Measurement: association by text-mining

Genes (932):
RBP3, TNF, IL17A, CD4, IL6, IFNG, CRP, IL1B, IL10, SAG, CD8A, ACE, NOD2, HLA-B, ERAP1, IL2, IL1A, IL23R, CXCL8, CCL2, HLA-DRB1, IFNA1, IL4, CTLA4, FOXP3,
ERAP2, TGFB1, IL22, ICAM1, ALB, PRTN3, IL17F, HLA-A, IL18, IFNA2, TLR4, TNFRSF10A, CXCL10, RCVRN, CSF2, MRAP, CD80, CD28, RHO, IFNA10, IFNA8, IFNA13, IFNA7, IFNA16, IFNA5,
IFNA21, IFNA6, IFNA17, IFNA4, IFNA14, IL13, CAPN5, RPE65, MEFV, NLRP3, IL12RB2, CCL5, STAT3, IL5, CD86, MPO, HBZ, TNFRSF1A, IFNB1, CFH, TNFAIP3, PMEL, TLR2, CD274, IL15,
PTPRC, NFKB1, B2M, CD19, IL23A, ITGAM, CD40, IL17RA, CCL3, TGFB2, MYD88, HLA-DQA1, MOG, STAT1, CD68, IL1RN, HLA-C, TBX21, STAT4, RLBP1, FASLG, JAK1, GPT, IL2RA, C1orf141,
CXCR3, PDCD1, TYK2, INS, HLA-DQB1, IL1R1, CASP1, KLRC4, ITGAX, CCL4, CD40LG, CXCL9, BRAF, FCGR3A, FCGR3B, IL7, VCAM1, MYOC, MMP9, CSF3, C3, CXCL1, CCR6, MC5R, ACTB,
LTA, ACE2, CCRL2, IL9, CD27, CCL20, CCR5, PTGS2, CRYGS, IL6R, POMC, MBP, TNFSF13B, CARD9, GAPDH, TLR3, JAK2, NCAM1, JAK3, AIF1, CCR2, CCL11, IL27, FN1, S100A12,
PGF, SOCS1, PRF1, SELL, NELFCD, IL33, PTPN22, RORC, CD276, HSPD1, CX3CR1, TLR9, MMP3, AKT1, TYR, CCR7, MVK, CRYBB2, LOC102723407, AIRE, PXDN, PXDNL, CD69, RIPK2, ABCA4,
IL17RC, MTOR, FGF2, CNTF, ICOS, TJP1, NFKBIA, CD44, NLRC4, NOD1, TNFRSF4, SOCS3, SAA1, SELE, LTF, DPYSL5, CFB, IDO1, JUN, SAA2, IL36RN, HLA-DQA2, TLR7, CXCL13, HMOX1,
CASP3, TNFRSF25, CARD14, MAGEA12, KDR, PSTPIP1, GZMB, AKR1B1, IL7R, CD5, CD163, KIR3DL1, NLRP1, CD1D, NLRP12, HLA-DPB1, IL25, CXCR5, BEST1, TNFSF11, IL27RA, KIR3DL2, SERPINA1, CD1C, TNFRSF1B,
IL36R, FLT1, C4A, PIK3CD, IL12RB1, TRIM21, CCR1, ARMS2, CX3CL1, VEGFB, CXCR4, PIK3CG, BCL2, LOC102723996, PIK3CB, CXCL12, TRAF6, OCLN, MIF, PDCD1LG2, MAGEA3, DYNLT1, NGF, IRF8, UBAC2,
CXCL11, PLAT, PIK3CA, LACC1, IL26, ATP4A, IL3, ATP12A, PDC, PSMB9, ENO1, TIMP1, CRYAA, WDR11, MMP2, ITGB2, IRF4, IFNAR1, KLRB1, TPO, PDE4A, ANXA1, CRYBB1, EGF, GFAP,
HSPA4, TNFRSF9, TRAF3IP2, CXCL2, STAT5B, LRBA, IL1RAP, CA2, CD52, F2, GPX3, RS1, CD34, CCL22, CAMP, AP1S3, C4B, AOC3, CD22, CD1B, NT5E, RPGR, AGT, NOS2, ITGAL,
LAG3, ELANE, REN, IL19, IDO2, CNGA3, ANGPT2, CISH, SRSF6, CLEC7A, GPX5, IL1R2, GPX6, GPX8, GPX7, ITGAE, ICOSLG, CKB, FGF7, CD1E, FCGR2A, HIF1A, ADA2, TNFRSF18, GPX2,
TP53, IKBKG, FGF4, PLG, F3, BTNL2, IFIH1, HP, CTAG1B, VIP, CKMT2, ZAP70, IL18R1, KLRK1, IRF3, CKMT1B, CKM, CD83, CD38, CCR3, PSIP1, SERPINF1, CD1A, FGF6, ERVW-1,
IGF1, GATA3, CDS1, PDE6B, DHFR2, CCL17, HMGB1, IRAK1, IL21R, EYS, FGF5, FGF17, OPTC, CD46, FGF22, IL17C, TNFSF4, FGF16, ENTPD1, FGF18, FGF20, LCN2, CD55, TLR5, FGF9,
STAT5A, DHFR, FGF3, FPR2, TLR1, CD2, PFDN5, CD59, OPN4, PECAM1, COL18A1, ATG16L1, ANTXR2, EDN1, RAG1, IFNGR1, FGF10, TNFRSF8, MERTK, FGF8, HAVCR2, SELP, IL17B, IRF1, CR2,
MAPK3, IL10RA, TAC1, CENPV, GPT2, ARG1, LNPEP, TG, SSB, CA1, MMP1, IL37, AIM2, TAB2, KLRD1, SDC1, BDNF, STAT6, C5AR1, REL, EGR2, FANCC, THBS1, CNGB3, LY96,
ACKR2, HSP90AB1, VEGFC, MLANA, BCL6, ARR3, JRKL, NR2E3, TYRP1, CASP8, HSP90AA1, EDNRA, IL31, CXCL5, TIGIT, STAT2, NR3C1, AHR, ANXA11, MMP8, ADA, TRAF5, SPP1, CSF1, ERV3-1,
CHUK, IL2RB, HLA-E, CFI, ERVFRD-1, SERPING1, MADCAM1, IFNL1, GRK1, SRC, BATF, C5, MAF, CD209, TEK, IL17D, S100A9, IL10RB, FBN1, WDR36, UBA1, LPIN2, TNFRSF13B, NFE2L2, CXCR2,
IL24, HLA-G, TNFRSF10B, IKBKB, PAX6, EPO, CD70, ELN, TRADD, PSMB8, CCL19, RELA, AXL, TTR, APOE, EGFR, FUT2, XIAP, LCK, CD79A, PYCARD, THY1, MBL2, POU4F1, PPARG,
MUC1, CREB1, LOXL1, TRIM39-RPP21, BCR, IL38, KLRC1, PRDM1, RAG2, CYCS, ADAM17, CXCR1, LACRT, CCL21, FOS, SERPINH1, IRAK4, KCNJ10, MRC1, ORM1, DEFB4A, SYK, IL17RE, CTNNB1, TLR8,
CD7, CCN2, KIT, BTK, VWF, IFNW1, PRL, ANXA5, A2M, KIR2DL1, CD79B, TIMP2, PLCG2, OGA, CD74, TMPRSS2, NRP1, TGFB3, TBK1, CRYBA1, ADORA2A, IRF7, HEYL, RUNX3, TOR1A,
VEGFD, TNFSF15, UACA, DKK1, CYP3A4, SIRT1, KIF21B, TOR1B, VTN, FCGR2B, FCGRT, PIK3C2A, SH2D1A, GRK7, HGF, MME, PTGER4, CD200R1, LEP, C3AR1, H2BC21, TULP1, FAS, ORM2, PTGFR,
CD247, OPTN, ISG15, APOH, TGM2, NOS3, CEP290, STING1, RIPK1, GJB6, CCL7, SUMO4, TNIP1, CD200, CD244, P3H3, FLT4, CDH5, C1R, SERPINC1, CADM1, IRGM, ENG, BAX, PTH,
IL11, OSM, IRF5, MC3R, IL21, CYBB, BCL2L1, ITGB1, RELB, RHOA, CD6, FCGR1A, PIK3C3, RO60, OTULIN, CGAS, IL16, CTSS, CXCL16, LAMP1, CSF1R, CLU, PTX3, DNTT, LTB4R,
CHIT1, KERA, S1PR1, TNFRSF13C, MYC, DR1, TLR6, ADIPOQ, TNFRSF11B, PPIG, ATG5, EOMES, TSHR, PLA2G15, TXN, ZMIZ1, ERBB2, SIGIRR, NEFL, CIITA, AICDA, IL18BP, ACKR1, NCR2, ADAMTSL5,
HSPB1, ALCAM, GDNF, TRAF1, ARG2, SST, OAT, KNG1, HSPB3, UNC13D, MAPK8, TFRC, MYH14, CA6, TRAF3, ACAN, GHRHR, BFSP1, LOX, REG3G, HRH2, VCAN, GAD2, CRYBB3, CASP9,
C2, KEAP1, C1QB, SLC29A3, ITPKC, IRAK3, ANGPT1, BFSP2, IL4R, CCL8, CEACAM5, MAVS, KIR2DL3, FGF13, BECN1, BTLA, FOXO1, HLA-DPA1, ALPK1, GNAT2, AMBP, PF4, SAMHD1, CCL25, DNAH8,
ICAM3, PTPN2, KRT12, TRPV1, CXCL6, APOA1, ITGA4, IL22RA1, RAB23, LGALS9, SMAD2, AGTR1, PPBP, TNFRSF14, ADAD1, PTPN11, ACKR4, TLR10, TSC22D3, SOD1, NCR1, FDPS, TNFAIP6, H3-5, EP300,
H3C13, H3-4, C1S, HLA-DRA, H3C12, TRPM1, CCR10, MICA, IL3RA, CREG1, PTGS1, H3-3B, ESAM, PPIA, GC, SERPINE1, SERPINA3, DHODH, THBD, LYN, IL33R, ETS1, DSG1, CLDN5, GSDMD,
CFP, SLC4A11, BSG, CLEC4C, NR3C2, TGFBI, IKBKE, SAA2-SAA4, CD58, CYP1B1, MAP2K1, NRAS, TSLP, IL17RB, PRPH2, TIA1, FADD, RETNLB, TGFA, NAIP, ADAR, CCR9, MINK1, IL18RAP, HSPB2,
ADORA3, CRYGB, CFHR2, DOCK8, B3GAT1, SOST, POU4F2, OSCAR, CRYGD, CFHR1, NQO1, USH2A, CALM3, NXNL1, CCL24, CEBPB, CAV1, SCARB1, TNFSF10, FUT4, TMEM134, NPEPPS, CD207, IFNGR2, CTSB,
MICB, DCN, TPMT, HPRT1, GPR32, OLR1, SELPLG, IL15RA, RETN, GUCY2D, NARF, S1PR5, LGALS3, FCRL3, TRNT1, GZMA, XDH, PDGFRB, SAA4, ELOVL4, TRIM45, CALML5, CALML3, IFNL2, MMP13,
STXBP2, CXCR6, IL6ST, CCL13, CCL27, FURIN, SMAD3, AGER, CALML4, CALML6, MTHFR, S100A8, IFNLR1, CD81, PNMA2, KIR2DL4, CA8, CAPN1, GLB1, HDAC9, SH2B3, RDH5, PAX5, NTF4, MFRP,
NLRP6, CEACAM8, TPM1, CNTN2, NFKB2, LGALS9C, NCF1, CST3, NCOA5, CALR, TIMP3, NAA25, MAPK14, CDH1, CARD11, LCN1, DPP4, SLC2A1, ITK, SOCS5, LYZ, LIF, TIRAP, LGALS9B, CTSG,
HSH2D, APP, IL12B, IFNAR2, GP2, BACH2, PDE6H, CLDN7, LUM, CLEC6A, DEFB4B, IL32, GSR, SPN, NTRK1, XBP1, RNASEH2B, CRYGA, IFI16, S1PR2, IL2RG, HMGCR, NOG, ESR1, VASN,
KITLG, NLRP4, PTEN, FOXE3, TREM1, CLDN1, AIMP1, CD63, ALK, CLEC4E, CDC42, CD226, HSPA8, DHX58, GLUL, CDKN2A, GNLY, LTBR, C1QA, TTN, NCR3, BCL2L11, GZMK, S100A7, CD33,
EIF2AK2, LYVE1, GNAQ, EBI3, MAPK11, CD47, RBPMS

Set: Uveitis
